# extracellular region (part 1 of 2)

Organism: Rattus norvegicus
Source: Gene Ontology annotations
Aspect: cellular component
Evidence codes: EXP inferred from experiment; IBA biological aspect of ancestor; IDA direct assay; IEA electronic annotation; IMP mutant phenotype; ISO sequence orthology; ISS sequence or structural similarity; NAS non-traceable author statement; TAS traceable author statement

The space external to the outermost structure of a cell. For cells without external protective or external encapsulating structures this refers to space outside of the plasma membrane. This term covers the host cell environment outside an intracellular parasite.

Genes annotated directly (537):
- A2m: is active in, IBA | located in, IDA PMID:2442306; IEA; ISO
- AC096792.1: located in, TAS PMID:15256252
- Acan: located in, IDA PMID:20603097
- Ace: is active in, IBA; ISO | located in, IDA PMID:19307186; ISS; IEA; ISO
- Ace2: is active in, IBA; IEA; ISO | located in, IDA PMID:18223026; IEA; ISO
- Acp5: located in, IDA PMID:20003323; IEA
- Ada: located in, IDA PMID:16563876
- Adamts13: located in, IDA PMID:19652891; IEA; ISO
- Adcyap1: is active in, ISO | located in, IDA PMID:17698245; IEA
- Adipoq: located in, IDA PMID:17161219; IDA PMID:25943649; IEA; ISO
- Adm: is active in, IBA | located in, IDA PMID:16174584; IEA; ISS; ISO
- Adm2: is active in, IBA; IEA; ISO | located in, ISS; IEA
- Adnp: located in, IDA PMID:16845437; IEA; ISO
- Adprh (ADP-ribosylarginine hydrolase): located in, IDA PMID:9037477
- Afm: located in, IDA PMID:7509788; IEA; ISS; ISO
- Afp: located in, IDA PMID:1711115; IDA PMID:6174948; IEA; ISO
- Ager: is active in, IBA | located in, IDA PMID:16456142; IDA PMID:29753380; ISO
- Agrn: is active in, ISO | located in, TAS; ISO
- Agrp: is active in, IBA | located in, TAS PMID:16384863; IDA PMID:19632697; IEA; ISO
- Agt: is active in, IBA; ISO | located in, IDA PMID:12242043; IDA PMID:8252633; IEA; ISO
- Ahsg: is active in, IBA | located in, IDA PMID:11239198; IEA
- Akr1b1: located in, IDA PMID:16332428
- Alad: located in, IDA PMID:19111884
- Alb (albumin): is active in, ISO | located in, IDA PMID:17010194; IEA; ISO
- Alkal1: is active in, IEA; ISO | located in, IEA
- Alkal2: is active in, ISS; ISO | located in, ISS; IEA
- Alpl: located in, IDA PMID:19697513
- Ambp: located in, IDA PMID:11307954; ISS; IEA; ISO
- Amh: is active in, IBA | located in, IDA PMID:11376112; IDA PMID:17222835; ISS; IEA; 1 more
- Amy1 (amylase alpha 1): located in, IDA PMID:12851717; IEA; ISO
- Andpro: is active in, IBA | located in, IDA PMID:8892321; ISO
- Angpt1: located in, IDA PMID:15056293; ISS; IEA; ISO
- Angpt2 (angiopoietin 2): is active in, ISO | located in, IDA PMID:16628643; ISS; IEA; ISO
- Angptl4: located in, EXP PMID:14570927; IEA; ISO
- Anxa1: located in, IDA PMID:10489933; ISS; IEA; ISO
- Anxa5 (annexin A5): located in, IDA PMID:11271515
- Aoc3: located in, IDA PMID:10048142
- Apln: is active in, IBA | located in, EXP PMID:10525157; IEA
- Apoa1: located in, IDA PMID:2579677; IEA; ISO
- Apoa5: located in, IDA PMID:19694729; IEA; ISS; ISO
- Apob: is active in, ISO | located in, IDA PMID:16227197; IEA; ISO
- Apoc1: located in, IEA; ISS
- Apoc3 (apolipoprotein C3): located in, IDA PMID:21183731; IDA PMID:6419747; IEA; ISS; 1 more
- Apoe: located in, IDA PMID:16947119; IEA; ISS; ISO
- Apoh: located in, IDA PMID:7389984; IEA; ISO
- Apom: located in, IDA PMID:17556016; IEA; ISO
- App: is active in, ISO | located in, IDA PMID:14615045; ISS; IEA; ISO
- Areg (amphiregulin): is active in, IBA; IEA; ISO | located in, IDA PMID:2234093; IEA; ISO
- Arg1: located in, IDA PMID:16872590; ISO
- Arhgdia: located in, IDA PMID:23633624
- Arsa: located in, IDA PMID:15503159
- Asah2: located in, IDA PMID:12499379; IDA PMID:15123644; IEA; ISO
- Atp5pf: located in, IDA PMID:27916219
- Atp6ap2: located in, IDA PMID:21321306
- Avp: is active in, IBA; ISO | located in, IDA PMID:18596120; IDA PMID:23421938; IDA PMID:7700499; IEA; 1 more
- Azgp1: is active in, IBA | located in, TAS PMID:8056339; IEA; ISO
- B2m: located in, IDA PMID:3516141; IEA; ISO
- B3gat1: located in, EXP PMID:19181664; IEA
- Bcan: located in, IDA PMID:7592978; ISS; IEA; ISO
- Bche: is active in, IBA | located in, IDA PMID:17194019; IEA
- Bdnf: is active in, IBA | located in, IDA PMID:10779676; IDA PMID:20739562; TAS; ISS; 2 more
- Bglap: is active in, IBA; ISO | located in, IDA PMID:15030764; IDA PMID:18758911; IDA PMID:21893222; IDA PMID:22576626; 4 more
- Bhmt: located in, IDA PMID:23083309
- Bmp1: is active in, IBA | located in, IDA PMID:18758911; IEA; ISO
- Bmp2: is active in, IBA; ISO | located in, IDA PMID:18758911; IEA; ISO
- Bmp3 (bone morphogenetic protein 3): is active in, IBA | located in, IDA PMID:18758911; IEA
- Bmp4 (bone morphogenetic protein 4): is active in, IBA | located in, IDA PMID:18758911; IDA PMID:23325243; IEA; ISO
- Bmp5: is active in, IBA | located in, IDA PMID:18758911; IEA
- Bmp6: is active in, IBA | located in, IDA PMID:11245809; IDA PMID:18758911; IEA; ISO
- Bmp7: is active in, IBA | located in, IDA PMID:18758911; IEA; ISO
- Btd: is active in, IBA; ISO | located in, IEA
- C1qa: is active in, IBA | located in, EXP PMID:8464426; IEA; ISO
- C1qbp: located in, IDA PMID:9414106; ISS; IEA
- C1qc: is active in, IBA | located in, EXP PMID:8464426; IEA; ISO
- C1s: is active in, IBA | located in, IDA PMID:12393260; IEA; ISS; ISO
- C2: located in, IDA PMID:3853462; IEA; ISO
- C3: is active in, IBA; ISO | located in, IDA PMID:20712003; EXP PMID:309768; IEA; ISS; 1 more
- C4a: is active in, IBA | located in, IDA PMID:15634920; EXP PMID:3262196; IDA PMID:8805663; IEA; 2 more
- C4b: is active in, IBA | located in, IDA PMID:15634920; EXP PMID:3262196; IDA PMID:8805663; IEA; 2 more
- C5: is active in, ISO | located in, EXP PMID:7987212; IDA PMID:9246574; IEA; ISS; 1 more
- C6: is active in, IBA | located in, IDA PMID:8089494; ISS; IEA; ISO
- C8a: is active in, IBA | located in, IDA PMID:3312411; IEA; ISO
- C8b (complement C8 beta chain): is active in, IBA | located in, IDA PMID:3312411; ISS; IEA; ISO
- C8g (complement C8 gamma chain): located in, IDA PMID:3312411; IEA; ISO
- C9: is active in, IBA | located in, EXP PMID:9212048; IEA; ISO
- Ca2 (carbonic anhydrase 2): located in, IDA PMID:14644548
- Calca (calcitonin-related polypeptide alpha): is active in, IBA; ISO | located in, IDA PMID:11208722; IEA; ISO
- Camp: is active in, IBA | located in, IDA PMID:19879657; IEA; ISO
- Cartpt: is active in, IBA | located in, IDA PMID:28238767; IDA PMID:9590691; IEA; ISS; 1 more
- Casp7: is active in, IEA; ISO | located in, IEA
- Cat: located in, IDA PMID:9250541
- Cck: is active in, IBA | located in, IDA PMID:8208365; IEA; ISS; ISO
- Ccl11: is active in, IBA | located in, IDA PMID:9458816; IEA; ISO
- Ccl2: is active in, IBA; ISO | located in, IDA PMID:19060786; EXP PMID:23955712; IEA; ISO
- Ccl20: located in, IDA PMID:19428685; IEA; ISS; ISO
- Ccl5: is active in, IBA | located in, IDA PMID:18208670; IEA; ISO
- Ccn2: is active in, IBA | located in, IDA PMID:19570811; IEA; ISS; ISO
- Ccn3: is active in, IBA | located in, IDA PMID:15213231; IEA; ISO
- Ccr3: located in, IDA PMID:12004163
- Cd14: is active in, ISO | located in, IDA PMID:12835948; ISS; IEA; ISO
- Cd40: located in, IDA PMID:16716410
- Cd40lg: is active in, IBA; ISO | located in, IDA PMID:16716410; ISS; IEA; ISO
- Cd59b: located in, IDA PMID:9038722; ISS; IEA; ISO
- Cdsn: is active in, IBA | located in, IDA PMID:9056420; IEA
- Cel: located in, IDA PMID:11239821; ISS; IEA; ISO
- Cfb: located in, IDA PMID:3853462; IEA; ISO
- Cfd: is active in, IDA PMID:1953671; IBA; ISO | located in, IDA PMID:2197880; IEA; ISO
- Cfh: is active in, IBA; ISO | located in, IDA PMID:12911541; IEA
- Cfhr4: is active in, IBA; ISO | located in, IEA
- Cfi: located in, IDA PMID:11530941; IEA; ISO
- Chga: is active in, IBA | located in, IDA PMID:12873792; IEA; ISO
- Chi3l1: is active in, IBA | located in, IDA PMID:16234240; IEA; ISO
- Chia: is active in, IBA | located in, IDA PMID:16971062; IEA; ISS; ISO
- Chit1 (chitinase 1): located in, IDA PMID:12651599; IDA PMID:17852345; IEA; ISO
- Chrdl1 (chordin-like 1): is active in, IBA; ISO | located in, TAS PMID:14684875; IEA
- Ckm: is active in, IBA | located in, ISS; ISO
- Clu: colocalizes with, ISS | is active in, IBA; ISO | located in, IDA PMID:11570883; IDA PMID:22581811; EXP PMID:3415696; EXP PMID:3651384; 3 more
- Cma1: is active in, IBA | located in, IDA PMID:15265236; IEA
- Cndp1: is active in, IEA; ISO | located in, ISS
- Cnp (2',3'-cyclic nucleotide 3' phosphodiesterase): is active in, ISO | located in, ISO
- Cntfr (ciliary neurotrophic factor receptor): is active in, ISS (part of CNTFR-CLCF1 complex); ISO | located in, IEA
- Col18a1: located in, IDA PMID:11353854; ISO
- Col1a1 (collagen type I alpha 1 chain): located in, IDA PMID:2659889; TAS; IEA; ISO
- Col1a2: located in, TAS; ISO
- Col23a1: located in, IDA PMID:12644459
- Col4a1: located in, TAS
- Col4a2: located in, TAS
- Col6a1: located in, TAS; IEA; ISO
- Cort: is active in, IBA | located in, EXP PMID:8622767; IEA
- Cp: located in, IDA PMID:10660599; EXP PMID:14707133; IDA PMID:16448835; IEA; 1 more
- Cpa3: is active in, IBA; ISO
- Cpb2: is active in, IBA | located in, IDA PMID:17911187; IEA
- Cpe: is active in, IBA | located in, IDA PMID:10206965; IDA PMID:10386951; EXP PMID:14597614; IEA
- Cpn1: is active in, IBA | located in, IDA PMID:10485340; IEA
- Cpq: is active in, IBA | located in, IDA PMID:22127294; IEA; ISO
- Cr2: is active in, IBA | located in, IDA PMID:26502875
- Crh: is active in, IBA; IEA; ISO | located in, TAS PMID:15486233; IDA PMID:21791239; EXP PMID:6603620; IEA; 1 more
- Crhbp (corticotropin releasing hormone binding protein): is active in, IBA; ISO | located in, IDA PMID:1846945; IEA; ISO
- Crp: is active in, IBA | located in, IDA PMID:1737750; IDA PMID:7056568; IEA; ISO
- Csap1: located in, IDA PMID:8253789
- Csf1: is active in, IBA | located in, IDA PMID:16673407; IDA PMID:22846308; IEA; ISO
- Csf2: is active in, IBA | located in, IDA PMID:16673407; IDA PMID:21442011; IEA; ISO
- Csf3: is active in, IBA | located in, IDA PMID:19732808; IEA
- Csn1s1: is active in, IBA | located in, TAS PMID:3952000; IEA; ISO
- Cst3: is active in, IBA | located in, IDA PMID:2689174; IEA; ISO
- Ctsb: is active in, IBA | located in, IDA PMID:12432075; IDA PMID:19958779; IDA PMID:2005374; IEA; 1 more
- Ctsg: is active in, IBA; ISO | located in, ISS; IEA; ISO
- Ctsh: is active in, IBA | located in, IDA PMID:2005374; ISS; IEA; ISO
- Ctsk: is active in, IBA | located in, IDA PMID:16261450; ISS; IEA; ISO
- Ctsl: is active in, IBA | located in, EXP PMID:7777858; ISS; IEA; ISO
- Ctss (cathepsin S): is active in, IBA | located in, TAS; ISS; IEA; ISO
- Ctsz: is active in, IBA | located in, IDA (produced by neuron) PMID:19433310; IEA; ISO
- Cx3cl1: is active in, IBA | located in, IDA (adjacent to hippocampal neuron) PMID:16019082; IEA; ISS; ISO
- Cxcl1 (C-X-C motif chemokine ligand 1): located in, IDA PMID:21442011; IEA; ISO
- Cxcl10: is active in, IBA | located in, TAS PMID:12023393; IDA PMID:17457469; IEA; ISS; 1 more
- Cxcl12: is active in, ISO | located in, IDA PMID:11820456; IEA; ISO
- Cxcl17: is active in, IBA; IEA; ISO | located in, ISS; ISO
- Cxcl2: located in, IDA PMID:20724665; IEA; ISO
- Cxcl3 (C-X-C motif chemokine ligand 3): located in, IDA PMID:18391855; IEA; ISS
- Cxcl6: is active in, IBA | located in, IDA PMID:15778492; IEA
- Cyss: is active in, IBA | located in, IDA PMID:9823730; IEA; ISO
- Dag1: located in, IDA PMID:9153251; TAS; IEA; ISO
- Dbi: located in, IDA PMID:18512251; IDA PMID:3819722
- Dkk1: located in, IDA PMID:22009597; IEA; ISO
- Dpysl3: located in, IDA PMID:12444086
- Ecrg4: is active in, IBA | located in, ISS; IEA; ISO; ISS (produced by pancreatic endocrine cell) PMID:17284679
- Edn1 (endothelin 1): is active in, IBA; ISO | located in, IDA PMID:15738350; IEA; ISO
- Edn2: is active in, IBA | located in, IDA PMID:1860178; IEA; ISO
- Egf (epidermal growth factor): is active in, ISO | located in, IDA PMID:3257897; IEA; ISO
- Eln: located in, IDA PMID:16473861; IDA PMID:8238530
- Eng: located in, IDA PMID:19075097; ISO
- Enho: is active in, IEA; ISO
- Enpp1: is active in, IBA; ISO | located in, ISS; IEA; ISO
- Enpp2: is active in, IBA | located in, EXP PMID:12119361; EXP PMID:12633853; IDA PMID:12837632; IDA PMID:21240271; 2 more
- Entpd1: located in, IDA PMID:18997343
- Entpd6: located in, IDA PMID:11042118; IEA; ISO
- Epo: is active in, IBA; ISO | located in, IDA PMID:15470751; IDA PMID:19136608; IEA; ISO
- Ereg: is active in, IBA; ISO | located in, IDA PMID:14570897; ISS; IEA; ISO
- Erp29: located in, IDA PMID:11884402
- F11: is active in, IBA | located in, IDA PMID:10899350; IDA PMID:15331420; IEA; ISO
- F12: is active in, IBA | located in, IDA PMID:2324612; IEA; ISO
- F2: located in, IDA PMID:16078333; IDA PMID:19719823; IEA; ISO
- F3: located in, IDA PMID:12083485; IEA; ISO
- F5: located in, IDA PMID:15172885; IDA PMID:3956160; IEA; ISO
- F7: is active in, IBA | located in, IDA PMID:14724430; IEA; ISO
- F8: is active in, IBA | located in, IDA PMID:2513867; IEA
- Fas: located in, IDA PMID:12522536; ISO
- Fbln5: located in, IDA PMID:10428823; ISS; IEA; ISO
- Fbn1: located in, IDA PMID:17200203; IEA; ISO
- Fbp1: located in, IDA PMID:28101822
- Fga: located in, IDA PMID:24667622; ISS; IEA; ISO
- Fgf2: is active in, IBA | located in, IDA PMID:21543745; ISS; IEA; ISO
- Fgf21 (fibroblast growth factor 21): located in, IDA PMID:22166524; ISO
- Fgf23: is active in, IBA | located in, IDA PMID:15531762; IDA PMID:20016468; ISS; IEA; 1 more
- Fgf7: is active in, IBA | located in, IDA PMID:11597120; ISO
- Fgl1: located in, EXP PMID:18039467; ISS; IEA; ISO
- Flt1: located in, IDA PMID:23804076; IEA; ISO
- Fmod: is active in, IBA | located in, IDA PMID:10934147
- Fn1: located in, IDA PMID:11352844; IEA; ISS; ISO
- Fstl3: is active in, IBA | located in, IDA PMID:14692692; IEA; ISO
- Furin: located in, ISS
- Gabbr1: located in, IDA PMID:18765663
- Gas6: is active in, IBA | located in, IDA (part of glomerular endothelial cell; part of glomerular mesangial cell) PMID:18374201; IEA; ISO
- Gast: is active in, IBA; ISO | located in, IEA
- Gc: located in, EXP PMID:3713442; IDA PMID:8660573; IEA; ISO
- Gcg (glucagon): is active in, IBA; ISO | located in, IDA PMID:12876072; IDA PMID:29504286; TAS; IEA; 2 more
- Gcnt1: located in, IDA PMID:9621114
- Gdf10: is active in, IBA | located in, IDA PMID:12559390; IEA; ISS; ISO
- Gdf15: is active in, IBA; ISO | located in, IDA PMID:29046435; IEA; ISS; ISO
- Gdf2: is active in, IBA; IEA; ISO | located in, IEA; ISO
- Gdf5: is active in, IBA | located in, NAS PMID:12598543; IEA
- Gdf6: is active in, IBA | located in, NAS PMID:12598543; IEA; ISS; ISO
- Gdf7 (growth differentiation factor 7): located in, NAS PMID:12598543; IEA; ISO
- Gdnf: is active in, IBA | located in, IMP PMID:10545102; IDA PMID:12595497; TAS; ISS; 2 more
- Gfer: located in, IDA PMID:10216127
- Gfra1: located in, IDA PMID:16086681
- Gfra4: located in, IDA PMID:10958791; IEA; ISO
- Ggh: located in, IDA PMID:8621474; IEA; ISO
- Ggt1: located in, IDA PMID:18291430
- Gh1: is active in, IBA | located in, IDA PMID:19382144; TAS; IEA; ISO
- Ghr: located in, IDA PMID:11126270; ISS; IEA; ISO
- Ghrh (growth hormone releasing hormone): is active in, IBA | located in, IDA PMID:1537276; IEA; ISO
- Ghrl: is active in, IBA | located in, TAS; IEA; ISS; ISO
- Gip: is active in, IBA | located in, IDA PMID:19520739; IEA
- Glal: located in, EXP PMID:23637100; IEA
- Gldn: is active in, IBA | located in, EXP PMID:17485493; IEA; ISO
- Gnrh1: is active in, IBA | located in, IDA PMID:17283369; IEA; ISO
- Gpld1 (glycosylphosphatidylinositol specific phospholipase D1): is active in, IBA | located in, IDA PMID:1849823; IEA; ISS; ISO
- Gpt: located in, IDA PMID:19085960; ISO
- Gpt2 (glutamic--pyruvic transaminase 2): located in, IDA PMID:19085960
- Grem1: is active in, IBA | located in, IDA PMID:10722723; TAS; IEA; ISO
- Grp: is active in, IBA | located in, IDA PMID:32192106; ISS; IEA; ISO
- Gsn: is active in, IBA | located in, IDA PMID:2829631; ISS; IEA; ISO
- Gstm1: located in, IDA PMID:10229687
- Gzmb: is active in, IBA | located in, EXP PMID:9765264; IEA; ISO
- Gzmk: is active in, ISS; IBA; ISO | located in, ISS; IEA; ISO
- H4c1: located in, EXP PMID:1582415; IEA
- H4c14: located in, EXP PMID:1582415; IEA
- H4c8: located in, EXP PMID:1582415; IEA
- H4cl1: located in, EXP PMID:1582415; IEA
- Hamp: is active in, IBA; ISO | located in, IDA PMID:24895335; IEA; ISO
- Havcr1: located in, IDA PMID:19522876; IDA PMID:23552495
- Hgf: is active in, IBA | located in, IDA PMID:19638569
- Hhipl1: is active in, IEA; ISO | located in, IEA
- Hist1h2ao: located in, EXP PMID:1582415; IEA
- Hmgb1: is active in, ISO | located in, EXP PMID:1885601; IDA PMID:20160670; EXP PMID:22869893; IDA PMID:23078219; 2 more
- Hp: is active in, IBA | located in, IDA PMID:17161237; IEA; ISO
- Hpgd: is active in, IBA | located in, IDA PMID:24647712
- Hspd1 (heat shock protein family D (Hsp60) member 1): located in, IDA PMID:23447644; ISO
- Htra3: located in, IEA; ISS
- Iapp: is active in, IBA; IEA; ISO | located in, IEA; ISS; ISO
- Ibsp: located in, IDA PMID:18758911; TAS; IEA
- Icam1: is active in, IBA | located in, IDA PMID:18413153; ISO
- Ide (insulin degrading enzyme): located in, IDA PMID:10684867; IDA (adjacent to microglial cell) PMID:10684867; IEA; ISO
- Ifnb1: is active in, IBA; ISO | located in, IEA; ISS; ISO
- Ifng: is active in, IBA; ISO | located in, IDA PMID:2474612; IDA PMID:3924594; IEA; ISS; 1 more
- Igf1: is active in, IBA | located in, IDA PMID:15990634; IDA PMID:19382144; IDA PMID:20873977; IDA PMID:21893222; 3 more
- Igf2: is active in, IBA | located in, IDA PMID:6390212; IEA; ISS; ISO
- Igf2r: located in, IDA PMID:10470859
- Igfbp1: is active in, IBA | located in, IDA PMID:16166214; IEA; ISS; ISO
- Igfbp2: is active in, IBA | located in, IDA PMID:2426267; IDA PMID:2480123; IDA PMID:2538475; IDA PMID:9396554; 2 more
- Igfbp3: is active in, IBA | located in, IDA PMID:15990634; IDA PMID:19382144; IEA; ISS; 1 more
- Igfbp6: is active in, IBA | located in, IDA PMID:7689963; IEA
- Igfbp7: is active in, IBA | located in, IDA PMID:17522074; IEA
- Il10 (interleukin 10): is active in, IBA; ISO | located in, IDA PMID:18787467; IDA PMID:31861497; IEA; ISS; 1 more
- Il12a: is active in, ISO | located in, IEA; ISS; ISO
- Il12b: is active in, IEA; ISO | located in, IDA PMID:10415618; IEA; ISO
- Il13: is active in, IBA; ISO | located in, IDA PMID:17429054; IEA; ISO
- Il15: is active in, IBA; ISO | located in, IDA PMID:17667861; IEA
- Il17a: is active in, ISO | located in, IDA PMID:21043049; IEA; ISS; ISO
- Il17f: located in, IDA PMID:36208837; IEA; ISS; ISO
- Il18: is active in, IBA; ISO | located in, IDA PMID:16002206; IDA PMID:19717152; IDA PMID:24412291; IEA; 2 more
- Il18bp: is active in, IBA | located in, IDA PMID:12034039; IEA; ISO
- Il1a: is active in, IBA | located in, IDA PMID:12270120; IDA PMID:19472295; IEA; ISS; 1 more
- Il1b (interleukin 1 beta): is active in, IBA; ISO | located in, IDA PMID:17201737; IDA PMID:29685140; IEA; ISS; 1 more
- Il1r1: located in, IDA PMID:17681838; IEA
- Il1rl1 (interleukin 1 receptor-like 1): located in, IDA PMID:20014349; IEA
- Il1rn: is active in, IBA | located in, IDA PMID:17138728; IEA; ISS; ISO
- Il2: is active in, IBA; IEA; ISO | located in, IDA PMID:8186377; IEA; ISO
- Il22: is active in, IBA; ISO | located in, IDA PMID:19664145; IEA
- Il24: is active in, IBA | located in, IDA PMID:10825166; ISS; IEA; ISO
- Il25: located in, IDA PMID:26054198; IEA
- Il3: is active in, IBA; ISO | located in, IDA PMID:9573350; IEA; ISS; ISO
- Il33: is active in, IBA; ISO | located in, ISS; IEA; ISO
- Il34: is active in, IBA | located in, IEA; ISO; ISS PMID:18467591
- Il4: is active in, ISO | located in, IDA PMID:18557728; IEA; ISO
- Il4r: located in, IDA PMID:10525162; IEA
- Il5: is active in, IBA; ISO | located in, IDA PMID:20232121; IEA; ISO
- Il6 (interleukin 6): is active in, IBA; ISO | located in, IDA PMID:19406831; EXP PMID:23955712; IDA PMID:29685140; IDA PMID:31861497; 2 more
- Il6r: is active in, ISO | located in, IDA PMID:11448096; ISS; IEA; ISO
- Il9 (interleukin 9): is active in, IBA; IEA; ISO | located in, ISO
- Inha: is active in, IBA | located in, EXP PMID:19589860; IDA PMID:8014597; IEA
- Inhba: is active in, IBA; ISO | located in, IDA PMID:17636211; IEA; ISS; ISO
- Inhbb (inhibin subunit beta B): is active in, IBA | located in, IDA PMID:17636211; IEA
- Ins1: is active in, IBA; IEA; ISO | located in, IDA PMID:12475375; IDA PMID:20873977; IEA
- Ins2: is active in, IBA; IEA; ISO | located in, IDA PMID:12475375; IEA; ISO
- Insl3: is active in, IBA | located in, IDA PMID:11732985; IEA
- Irak4: located in, IDA PMID:23073793
- Itga5 (integrin subunit alpha 5): located in, TAS PMID:12821041
- Itgb4: located in, TAS PMID:8026337
- Itih3: located in, TAS PMID:11827976; IEA
- Itih4: located in, IDA PMID:21559420; IEA
- Kiss1: is active in, IBA | located in, IDA PMID:16339453; IDA PMID:17698953; IEA; ISO
- Klkb1: is active in, IBA | located in, IDA PMID:9783057; IEA; ISO
- Kmo: located in, IDA PMID:29217494
- Kng2: located in, IDA PMID:15664626; IEA | is active in, IBA
- Krt18: located in, IDA PMID:24071521; IDA PMID:29989845; IDA PMID:30149902
- Lamc2: located in, IDA PMID:16409251
- Lbp: is active in, IBA; ISO | located in, IDA PMID:22580761; IEA; ISS; ISO
- Lcat: is active in, IBA | located in, EXP PMID:14636062; EXP PMID:8820107; EXP PMID:9219904; ISS; 2 more
- Lcn2: is active in, IBA | located in, IDA PMID:20057160; IDA PMID:23431168; ISS; IEA; 1 more
- Lcn5: located in, TAS PMID:2125511; IEA
- Lep (leptin): is active in, IBA | located in, IDA PMID:21060836; IDA PMID:25943649; IDA PMID:29089335; IDA PMID:9590691; 2 more
- Lepr: located in, IDA PMID:16037380; IEA
- Lgals3: is active in, ISO | located in, IDA PMID:9241534; ISS; IEA; ISO
- Lgi1: is active in, IBA | located in, NAS PMID:12217514; IDA PMID:16990550; IDA PMID:22589250; ISS; 2 more
- Lhcgr (luteinizing hormone/choriogonadotropin receptor): located in, IDA PMID:2174034; IEA
- Lif: is active in, IBA | located in, IDA PMID:20160138; IEA
- Lipc (lipase C, hepatic type): is active in, IBA | located in, IDA PMID:18691644; ISS; IEA; ISO
- Lipe: located in, IDA PMID:15654127
- Lipg: is active in, IBA | located in, IDA PMID:12551943; ISS; IEA; ISO
- Litaf: located in, TAS PMID:12467897
- LOC120101703: located in, EXP PMID:1752363; IEA
- Loxl2: is active in, IBA | located in, ISS; ISO
- Lpl: is active in, IBA; ISO | located in, IDA PMID:12551943; ISS; IEA; ISO
- Lrp2: located in, IDA PMID:17063000
- Lta: is active in, IBA | located in, IDA PMID:1080770; IEA
- Manf: is active in, IBA | located in, IDA PMID:19641128; ISS; IEA; ISO
- Masp1: is active in, IBA; ISO | located in, IDA PMID:12847554; IEA; ISS; ISO
- Masp2: is active in, IBA | located in, EXP PMID:10913141; IEA; ISS; ISO
- Mbl1: is active in, IBA | located in, IDA PMID:10903744; EXP PMID:25419660; EXP PMID:3584121; IEA; 1 more
- Mbl2: is active in, IBA | located in, EXP PMID:10903744; IDA PMID:3124748; IEA; ISO
- Mcam: is active in, IBA | located in, IDA PMID:23649916
- Mcfd2: located in, IDA PMID:12832409
- Met: located in, IDA PMID:19794968
- Metrnl: is active in, IBA | located in, ISS; IEA; ISO; ISS (part of adipose tissue) PMID:24393292
- Mgp (matrix Gla protein): located in, IDA PMID:12676928; IEA
- Mif: is active in, IBA | located in, IDA PMID:15947686; ISS; IEA; ISO
- Minpp1: is active in, ISS; IBA; ISO | located in, ISS; IEA
- Mir153: located in, IDA (part of blood plasma) PMID:27389411
- Mir222: located in, IDA PMID:30698333
- Mme: is active in, IEA; ISO
- Mmel1: located in, IDA PMID:11964170; IEA; ISO
- Mmp1: located in, IDA PMID:22410640
- Mmp13: is active in, IBA | located in, IDA PMID:17941091; TAS; IEA
- Mmp2: is active in, IBA | located in, IDA PMID:23911909; IEA; ISO
- Mmp3: located in, IDA PMID:18439420; EXP PMID:1963430; EXP PMID:1988438; EXP PMID:2841336; 1 more
- Mmp7: is active in, IBA | located in, IDA PMID:23256367
- Mmp8: located in, IDA PMID:16940237; ISS; ISO
- Mmp9: is active in, IBA | located in, IDA PMID:17603938; ISS; ISO
- Mpo (myeloperoxidase): is active in, IBA; ISO | located in, IDA PMID:7996547; IEA; ISO
- Msln: located in, IDA PMID:18294289; IEA
- Mstn: is active in, IBA | located in, IDA PMID:16575154; IEA; ISS; ISO
- Mt3: located in, IDA PMID:12058024
- Muc4: is active in, IBA | located in, IDA PMID:12186632; IEA; ISO
- Muc5ac: located in, IDA PMID:15361359; IEA; ISO
- Mug1: located in, EXP PMID:2511184; IEA
- Mup4: located in, TAS PMID:11058763; IEA; ISO
- Mup4l1: is active in, IBA | located in, IDA PMID:6886376; IEA
- Nell1: is active in, IBA | located in, IDA PMID:10548494; IEA
- Nell2: is active in, IBA | located in, IDA PMID:10548494; EXP PMID:17196548; IDA PMID:18547942; EXP PMID:19931511; 2 more
- Ngf (nerve growth factor): is active in, IBA | located in, IDA PMID:19065562; TAS; ISS; IEA; 1 more
- Nog: located in, IDA PMID:15199066; IEA; ISO
- Nos2: located in, IDA PMID:22019508
- Notch2: located in, TAS; IEA
- Np4: is active in, IBA | located in, IEA; ISS
- Npff: is active in, IBA | located in, IDA PMID:7891084; IEA
- Nppa: is active in, IBA | located in, EXP PMID:2966345; EXP PMID:3160114; IEA; ISS; 1 more
- Nppb: is active in, IBA | located in, IDA PMID:17332063; EXP PMID:2525379; EXP PMID:2528349; IEA; 1 more
- Nppc: is active in, IEA; ISO | located in, IDA PMID:16677483; IEA
- Nps: located in, IDA PMID:21861171; IEA
- Nptxr: located in, IDA PMID:10748068
- Npvf: is active in, ISO | located in, ISS; IEA
- Npy: is active in, IBA | located in, IDA PMID:17353067; IDA PMID:9590691; IEA; ISO
- Nrg1: is active in, IBA; ISO | located in, IDA PMID:9417836; IEA; ISO
- Nrg2: is active in, IDA PMID:12466964; IBA; ISO | located in, IDA PMID:12466964; IEA
- Ntf3: is active in, IBA | located in, TAS; IEA
- Ntf4: is active in, IBA | located in, TAS; IEA; ISS; ISO
- Ntm: located in, IDA PMID:18627025
- Ntn1: located in, TAS; ISS; IEA; ISO
- Nucb1: located in, IDA PMID:12403836; IDA PMID:15193541; EXP PMID:7890746; IEA
- Nucb2: located in, IDA PMID:17036007; IEA; ISO
- Nudt1: located in, IDA PMID:17280880
- Ocm: located in, IDA PMID:16699509
- Orm1: is active in, IBA | located in, IDA PMID:11408029; IEA; ISO
- Ostn: is active in, IBA; IEA; ISO | located in, EXP PMID:14523025; IEA; ISO
- Oxt (oxytocin/neurophysin I prepropeptide): is active in, IBA | located in, IDA PMID:18953097; IEA; ISO
- Pam: is active in, IBA | located in, IDA PMID:16448835; IEA
- Pappa: located in, IDA PMID:15754336; IEA; ISO
- Pcmt1: located in, IDA PMID:9188065
- Pcsk1: is active in, IBA | located in, IDA PMID:9389490; IEA; ISO
- Pcsk1n: is active in, IBA | located in, IDA PMID:11742530; ISS; IEA; ISO
- Pcsk9: is active in, IBA | located in, IDA PMID:16462892; IEA; ISO; ISS PMID:12552133
- Pdgfb (platelet derived growth factor subunit B): is active in, IBA | located in, IDA PMID:9072322; IEA
- Pdgfd: is active in, IBA | located in, IDA PMID:17397961; IEA
- Pdia3: located in, IDA PMID:22201020; IDA PMID:23317155; ISO
- Pdyn: located in, IDA PMID:2862008; IEA
- Pdzd2: located in, IDA PMID:12671685; IEA
- Pebp1: located in, IDA PMID:14515317; IDA PMID:7706975
- Penk (proenkephalin): located in, EXP PMID:19164277; IEA
- Pgf: is active in, IBA | located in, IDA PMID:17240241; IEA; ISO
- Pla1a: is active in, IBA | located in, EXP PMID:8999922; IEA
- Pla2g10: located in, TAS PMID:15264221; ISS; IEA; ISO
- Pla2g2a: located in, EXP PMID:2722857; IEA; ISO
- Pla2g7: located in, IDA PMID:8692015; IEA
- Plat: is active in, IBA | located in, IDA PMID:10727258; IDA PMID:3102470; IEA; ISO
- Plau: is active in, IBA | located in, IDA PMID:10727258; IEA; ISO
- Plg: is active in, IBA; ISO | located in, IDA (part of blood plasma) PMID:7964722; IEA; ISO
- Pmch: is active in, ISO | located in, IDA PMID:11483240; IEA
- Pnlip: is active in, IBA | located in, IDA PMID:17010228; IDA PMID:8967484; IEA; ISO
- Pnliprp1: located in, IDA PMID:8967484
- Pnliprp2: is active in, IBA | located in, IDA PMID:9748646; ISS; IEA; ISO
- Pnp: located in, IDA PMID:15532538
- Pomc: is active in, IBA | located in, IDA PMID:15316242; IEA; ISS; ISO
- Pon1: is active in, IBA | located in, IDA PMID:16214326; IEA; ISO
- Pon3: is active in, IBA | located in, IDA PMID:19091700; IEA
- Postn: located in, IDA PMID:19006175; IDA PMID:24523534; ISO
- Ppp1r1a: located in, IDA PMID:23557701
- Ppt1: is active in, IBA | located in, EXP PMID:7916016; ISS; IEA; ISO; 1 more
- Prcp: is active in, IEA; ISO
- Prdx4: located in, IDA PMID:10025941; IEA
- Prf1: located in, IDA PMID:17622272; EXP PMID:2809217; IEA; ISO
- Prl: is active in, IBA | located in, IDA PMID:12193569; IDA PMID:24882100; TAS; IEA; 1 more

Identifier: GO:0005576
Synonyms: extracellular
Parent terms: is a cellular anatomical structure
Child terms with annotated genes: external encapsulating structure (398); hyaluranon cable (2); synaptic cleft (32); extracellular organelle (209); mucus layer (10); blood microparticle (13); perisynaptic space (4); extracellular protein-containing complex (132)
